transferase activity transferring pentosyl groups
Homo sapiens, miEAA, miRPathDB GO Molecular function mature

microRNAs (1):
hsa-miR-4799-5p
